Organism: Xenopus tropicalis
Source: Alliance of Genome Resources disease annotations
Evidence codes: IEA electronic annotation

Associated genes (2):
- cd40 (CD40 molecule, TNF receptor superfamily member 5): marker via orthology, IEA based on CD40 (Hsa)
- cd40lg (CD40 ligand (TNF superfamily, member 5, hyper-IgM syndrome)): marker via orthology, IEA based on CD40LG (Hsa)

Disease: tick-borne encephalitis
A viral infectious disease that results in inflammation located in brain, has material basis in Tick-borne encephalitis virus (Orthoflavivirus encephalitidis), which is transmitted by Ixodes ticks. The infection has symptom drowsiness, has symptom confusion, has symptom sensory disturbances, and has symptom paralysis.
Identifier: DOID:0050175
Synonyms: Central European encephalitis; European Tick Borne Encephalitis; Far Eastern Russian Encephalitis; Far Eastern TBE; Louping Ill Encephalitis; Russian Spring Summer Encephalitis
Parent terms: is a Tick-Borne Diseases; is a Flavivirus Infections; is a Arbovirus Encephalitis
